Organism: Homo sapiens
Source: GenCC gene-disease validity submissions

Genes (1):
- TBX22 (T-box transcription factor 22): supportive (x-linked, Orphanet) PMID:22784330; limited (x-linked, G2P) PMID:22784330

Disease: Abruzzo-Erickson syndrome
Identifier: MONDO:0010554
